GO term: N-acetylmuramoyl-L-alanine amidase activity
Species: Xenopus laevis
Database: Gene Ontology annotations
Description: Catalysis of the hydrolysis of the link between N-acetylmuramoyl residues and L-amino acid residues in certain bacterial cell-wall glycopeptides.
Identifier: GO:0008745
Parent terms: is a hydrolase activity, acting on carbon-nitrogen (but not peptide) bonds, in linear amides; is a peptidoglycan muralytic activity
Aspect: molecular function
Evidence codes: IEA electronic annotation

Genes annotated directly (2):
- pglyrp1.S (peptidoglycan recognition protein 1 S homeolog): enables, IEA
- pglyrp2.L (peptidoglycan recognition protein 2 L homeolog): enables, IEA
